ARRB2 (Homo sapiens): relations recorded in curated interaction databases

ARRB2 interacts with AARSD1 (IntAct/BioGRID) [PMID 28514442, 33961781]; ACTB (IntAct/BioGRID) [PMID 17620599]; ACTBL2 (IntAct) [PMID 17620599]; ACTC1 (IntAct/BioGRID) [PMID 17620599]; ACTG2 (IntAct/BioGRID) [PMID 17620599]; ADGRB1 (BioGRID) [PMID 23782696]; ADGRG1 (BioGRID) [PMID 21708946]; ADRB1 (IntAct/DIP/BioGRID) [PMID 18787115]; ADRB2 (BIND/IntAct/DIP/BioGRID/HPRD) [PMID 16093556, 17148612, 17666399, 18544533, 23208550, 24561123 and 3 more]; AFDN (IntAct/BioGRID) [PMID 17620599]; AFF4 (IntAct/BioGRID) [PMID 28514442, 33961781]; AGTR1 (IntAct/BioGRID/HPRD) [PMID 11226259, 11279203, 12473660, 15611106, 28298427]; AHCYL1 (IntAct/BioGRID) [PMID 28514442, 33961781]; AHCYL2 (IntAct/BioGRID) [PMID 28514442, 33961781]; AKT1 (BIND/IntAct/DIP/BioGRID) [PMID 16051150, 18191226, 19122674, 19262695]; AKT2 (IntAct/DIP) [PMID 19122674]; ALPK2 (BioGRID) [PMID 33961781]; ALYREF (IntAct/BioGRID) [PMID 17620599]; ANKRD11 (IntAct/BioGRID) [PMID 26496610]; ANTXR1 (IntAct) [PMID 37100772]; ANXA2 (IntAct/BioGRID) [PMID 17620599]; AP1B1 (IntAct/BioGRID/HPRD) [PMID 10097102, 11877451, 37100772]; AP2A1 (IntAct/BioGRID) [PMID 17620599, 32962859]; AP2A2 (IntAct/BioGRID) [PMID 17620599]; AP2B1 (IntAct/BioGRID) [PMID 10097102, 12070169, 17620599, 21118812].
ARRB2 interacts with AP2M1 (BioGRID/HPRD) [PMID 17666399, 17984062]; AP3B1 (IntAct/BioGRID) [PMID 17353931]; AP3B2 (IntAct/BioGRID) [PMID 11877451, 17620599]; AP3D1 (IntAct/BioGRID) [PMID 17620599]; APLNR (IntAct) [PMID 30409826]; ARF6 (BioGRID/HPRD) [PMID 11533043]; ARHGAP17 (IntAct/BioGRID) [PMID 17620599]; ARHGAP21 (IntAct/BioGRID) [PMID 17620599]; ARHGAP22 (BioGRID) [PMID 33961781]; ARHGEF11 (IntAct/BioGRID) [PMID 17620599]; ARHGEF12 (IntAct/BioGRID) [PMID 17620599]; ARHGEF6 (IntAct/BioGRID) [PMID 17620599]; ARK2N (IntAct/BioGRID) [PMID 28514442, 33961781]; ARPC5L (IntAct/BioGRID) [PMID 17620599]; ARR3 (IntAct/BioGRID) [PMID 17620599, 28514442, 33961781]; ARRB1 (IntAct/DIP/BioGRID) [PMID 17353931, 17620599, 18787115, 24069330, 28514442, 33961781]; ARRDC3 (BioGRID) [PMID 23208550, 23236378]; ARRDC4 (BioGRID) [PMID 23236378]; ATG16L1 (BioGRID) [PMID 30196744]; AVPR1A (BIND) [PMID 16093556]; AVPR2 (BIND/BioGRID/HPRD) [PMID 12473660, 15782195, 16093556]; BCLAF1 (IntAct/BioGRID) [PMID 17620599]; BOLA2 (IntAct/BioGRID) [PMID 17620599]; BOLA2B (IntAct/BioGRID) [PMID 17620599]; BOP1 (IntAct/BioGRID) [PMID 17353931].
ARRB2 interacts with BRD2 (BioGRID) [PMID 30554943]; BRD3 (BioGRID) [PMID 30554943]; BRD4 (BioGRID) [PMID 30554943, 31239290]; BRPF1 (IntAct/BioGRID) [PMID 28514442, 33961781]; BSN (IntAct/BioGRID) [PMID 17620599]; C1QBP (IntAct/BioGRID) [PMID 17620599]; C5AR1 (BioGRID/HPRD) [PMID 12464600]; CALCRL (HPRD) [PMID 11535606]; CALM1 (BioGRID) [PMID 17620599]; CALM2 (IntAct/BioGRID) [PMID 17620599]; CALM3 (BioGRID) [PMID 17620599]; CAMK2D (IntAct/BioGRID) [PMID 17620599]; CAMKV (IntAct/BioGRID) [PMID 32707033]; CAPN1 (IntAct/BioGRID) [PMID 17620599]; CAPZA1 (IntAct/BioGRID) [PMID 17620599]; CAPZA2 (IntAct/BioGRID) [PMID 17620599]; CAV1 (BioGRID) [PMID 32962859]; CCDC102B (IntAct/BioGRID) [PMID 28514442]; CCR5 (BIND) [PMID 16093556]; CCT6A (IntAct/BioGRID) [PMID 17620599]; CD6 (BioGRID) [PMID 33961781]; CDC42 (IntAct/BioGRID) [PMID 20936779]; CDK13 (IntAct/BioGRID) [PMID 17620599]; CDK3 (IntAct/BioGRID) [PMID 17620599]; CDK4 (IntAct/BioGRID) [PMID 17620599].
ARRB2 interacts with CDK7 (IntAct/BioGRID) [PMID 17620599]; CENPB (IntAct/BioGRID) [PMID 28514442]; CENPF (IntAct/BioGRID) [PMID 17620599]; CENPM (BioGRID) [PMID 26186194]; CEP170 (IntAct/BioGRID) [PMID 26638075]; CEP63 (IntAct) [PMID 35709258]; CFL1 (IntAct/BioGRID) [PMID 17500066, 17620599]; CHRM1 (IntAct) [PMID 24069330]; CHUK (IntAct/BioGRID/HPRD) [PMID 15173580, 17620599, 25241761]; CLIC1 (IntAct/BioGRID) [PMID 17620599]; CLNS1A (IntAct/BioGRID) [PMID 17620599]; CLTA (IntAct/BioGRID) [PMID 17620599]; CLTB (IntAct/BioGRID) [PMID 17620599]; CLTC (IntAct/BioGRID/HPRD) [PMID 9169477, 10097102, 32962859, 35044719, 37100772]; COPRS (IntAct/BioGRID) [PMID 17620599]; CPNE1 (IntAct/BioGRID) [PMID 17620599]; CRHR1 (BioGRID) [PMID 16412099]; CSK (BioGRID) [PMID 19262695]; CSN2 (IntAct/BioGRID) [PMID 17620599]; CSNK1A1L (IntAct/BioGRID) [PMID 17620599]; CSNK2A1 (IntAct/BioGRID/HPRD) [PMID 11877451, 17620599]; CSNK2A2 (BioGRID/HPRD) [PMID 11877451]; CTNNA1 (IntAct/BioGRID) [PMID 17620599, 25241761]; CTNND1 (IntAct/BioGRID) [PMID 17620599]; CTPS1 (IntAct/BioGRID) [PMID 17620599].
ARRB2 interacts with CTTN (IntAct/BioGRID) [PMID 17620599, 25241761]; CUL3 (BioGRID) [PMID 27155323]; CUL5 (IntAct/BioGRID) [PMID 17620599]; CXCR4 (BIND/HPRD) [PMID 10644702, 16093556]; CYTH1 (BioGRID) [PMID 17846866]; CYTH2 (BioGRID/HPRD) [PMID 11533043]; DBN1 (IntAct/BioGRID) [PMID 17620599]; DCD (IntAct/BioGRID) [PMID 17620599]; DDX1 (IntAct/BioGRID) [PMID 17620599]; DDX27 (IntAct/BioGRID) [PMID 17353931]; DDX3X (IntAct/BioGRID) [PMID 17620599]; DDX5 (IntAct/BioGRID) [PMID 17620599]; DGKE (IntAct/BioGRID) [PMID 17620599]; DGKZ (IntAct/BioGRID) [PMID 17620599]; DHX15 (IntAct/BioGRID) [PMID 17620599]; DKC1 (IntAct/BioGRID) [PMID 17620599]; DLG4 (BioGRID) [PMID 26898829]; DNAAF8 (IntAct/BioGRID) [PMID 28514442, 33961781]; DRD2 (IntAct/BioGRID) [PMID 21256133, 25162404, 32450252]; DRD4 (BioGRID) [PMID 20100572, 27155323]; DVL2 (BioGRID/HPRD) [PMID 12958364, 36398662]; DYNC1H1 (IntAct/BioGRID) [PMID 17620599]; EDNRA (IntAct/DIP/BioGRID) [PMID 19202075]; EEF1A1 (IntAct/BioGRID) [PMID 17620599]; EEF1A2 (IntAct/BioGRID) [PMID 17620599].
ARRB2 interacts with EEF2 (IntAct/BioGRID) [PMID 17620599]; EFTUD2 (IntAct/BioGRID) [PMID 17620599, 28515276]; EGFR (IntAct/BioGRID) [PMID 24658140, 25402006, 31980649]; EIF1AD (BioGRID) [PMID 33961781]; EIF2AK1 (IntAct/BioGRID) [PMID 32707033]; EIF2AK4 (IntAct/BioGRID) [PMID 17620599]; EIF4B (IntAct/BioGRID) [PMID 17620599]; EMILIN1 (IntAct/BioGRID) [PMID 28514442, 33961781]; ENG (IntAct) [PMID 22940691]; EPB41L3 (IntAct/BioGRID) [PMID 17620599]; EPB41L5 (IntAct/BioGRID) [PMID 28514442, 33961781]; ERH (IntAct/BioGRID) [PMID 17620599]; EVI2A (BioGRID) [PMID 26186194]; FASN (IntAct/BioGRID) [PMID 17620599]; FBL (IntAct/BioGRID) [PMID 17353931, 17620599]; FFAR4 (IntAct) [PMID 22282525]; FLNA (IntAct/BioGRID/HPRD) [PMID 16611986, 17620599, 17984062]; FLNB (IntAct/BioGRID) [PMID 28514442, 33961781]; FZD4 (HPRD) [PMID 12958364]; G3BP2 (IntAct/BioGRID) [PMID 17620599]; GAPDH (IntAct/BioGRID) [PMID 17620599]; GCG (BioGRID) [PMID 18445652]; GNB1 (BioGRID) [PMID 32505358]; GPBP1L1 (BioGRID) [PMID 33961781]; GPR156 (IntAct/BioGRID) [PMID 28514442, 33961781].
ARRB2 interacts with GPR182 (BioGRID) [PMID 33961781]; GPR3 (IntAct) [PMID 24069330]; GPR37 (BioGRID) [PMID 33961781]; GPR55 (IntAct/BioGRID) [PMID 26186194, 28514442, 33961781]; GRK2 (BioGRID) [PMID 14602721, 29054428]; GRM1 (BioGRID) [PMID 11723231]; GSN (IntAct/BioGRID) [PMID 17620599]; H1-1 (IntAct/BioGRID) [PMID 17620599]; H1-10 (IntAct/BioGRID) [PMID 17620599]; H1-2 (IntAct/BioGRID) [PMID 17620599]; H2AC21 (IntAct/BioGRID) [PMID 17620599]; H2AX (IntAct/BioGRID) [PMID 17620599]; H2BC17 (IntAct/BioGRID) [PMID 17620599]; HCRTR1 (BioGRID) [PMID 21378163]; HDAC1 (BioGRID) [PMID 34709266]; HDAC2 (IntAct/BioGRID) [PMID 17620599]; HDGFL2 (IntAct/BioGRID) [PMID 17620599, 33961781]; HGS (IntAct/BioGRID) [PMID 20505072, 23208550]; HIF1A (BioGRID) [PMID 34007068]; HIPK3 (BIND/IntAct/BioGRID/HPRD) [PMID 15231748]; HNRNPA0 (IntAct/BioGRID) [PMID 17620599]; HNRNPA1 (IntAct/BioGRID) [PMID 17620599]; HNRNPA2B1 (BioGRID) [PMID 17620599]; HNRNPC (IntAct/BioGRID) [PMID 17620599]; HNRNPD (IntAct/BioGRID) [PMID 17620599].
ARRB2 interacts with HNRNPF (IntAct/BioGRID) [PMID 17620599]; HNRNPH1 (IntAct/BioGRID) [PMID 17620599]; HNRNPH2 (IntAct/BioGRID) [PMID 17620599]; HNRNPK (IntAct/BioGRID) [PMID 17620599]; HNRNPL (BioGRID) [PMID 28611215]; HNRNPM (IntAct/BioGRID) [PMID 17620599]; HNRNPR (IntAct/BioGRID) [PMID 17620599]; HNRNPU (IntAct/BioGRID) [PMID 17620599]; HSP90AB1 (IntAct/BioGRID) [PMID 17620599]; HSPA1A (IntAct/BioGRID) [PMID 17620599]; HSPA1B (IntAct/BioGRID) [PMID 17620599]; HSPA1L (IntAct/BioGRID) [PMID 17620599]; HSPA5 (IntAct/BioGRID) [PMID 17620599]; HSPA6 (IntAct/BioGRID) [PMID 17620599]; HSPA7 (BioGRID) [PMID 17620599]; HSPA8 (IntAct/BioGRID) [PMID 17620599]; HTATSF1 (IntAct/BioGRID) [PMID 17620599]; HTR2A (IntAct/DIP) [PMID 26158621]; HTR2C (BioGRID/HPRD) [PMID 14602721, 18768750]; IGF1R (BioGRID) [PMID 15878855, 19165858, 23188799, 33158816]; IGF2BP1 (IntAct/BioGRID) [PMID 17620599]; IGFALS (BioGRID) [PMID 26344197]; IKBKB (HPRD) [PMID 15173580]; ILF3 (IntAct/BioGRID) [PMID 17620599]; ILK (IntAct) [PMID 23877428].
ARRB2 interacts with INSR (IntAct/DIP/BioGRID) [PMID 19122674]; ITCH (BioGRID/HPRD) [PMID 17947233, 18544533]; JPH1 (IntAct/BioGRID) [PMID 28514442]; KANK1 (IntAct/BioGRID) [PMID 28514442, 33961781]; KBTBD8 (BioGRID) [PMID 26399832]; KCNAB1 (IntAct/BioGRID) [PMID 17620599]; KCNE3 (BioGRID) [PMID 33961781]; KDM1A (BioGRID) [PMID 34709266]; KIF3A (IntAct) [PMID 23877428]; KLHL12 (BioGRID) [PMID 27155323]; KPNA3 (IntAct/BioGRID) [PMID 17353931]; KPNA4 (IntAct/BioGRID) [PMID 17353931]; KPNB1 (IntAct/BioGRID) [PMID 17620599, 32450252]; LAIR2 (BioGRID) [PMID 12393857]; LBR (IntAct/BioGRID) [PMID 17620599]; LEO1 (IntAct/BioGRID) [PMID 17620599]; LHCGR (BioGRID) [PMID 11867621]; LIMA1 (IntAct/BioGRID) [PMID 17620599]; LIMK1 (BioGRID) [PMID 17500066]; LRP11 (IntAct/BioGRID) [PMID 17620599]; LURAP1 (BioGRID) [PMID 33961781]; MANSC1 (BioGRID) [PMID 33961781]; MAP1B (IntAct/BioGRID) [PMID 17620599]; MAP2K1 (BioGRID/HPRD) [PMID 11226259]; MAP2K4 (IntAct/BioGRID/HPRD) [PMID 11090355, 19782076].
ARRB2 interacts with MAP3K1 (IntAct/BioGRID) [PMID 17620599, 25241761]; MAP3K14 (IntAct/BioGRID/HPRD) [PMID 15173580, 17620599]; MAP3K5 (IntAct/BioGRID/HPRD) [PMID 11090355, 11356842, 19306926, 19782076]; MAP3K7 (IntAct/BioGRID) [PMID 17620599]; MAPK1 (IntAct/BioGRID/HPRD) [PMID 11226259, 12473660, 15699045, 17620599, 17666399, 25241761]; MAPK10 (IntAct/BioGRID/HPRD) [PMID 11090355, 11356842, 19782076]; MAPK3 (IntAct/BioGRID/HPRD) [PMID 12473660, 25241761]; MAPK9 (IntAct/BioGRID) [PMID 19060904, 25416956, 31515488, 32296183]; MAS1 (BioGRID) [PMID 33961781]; MAX (BIND) [PMID 12808131]; MC1R (BioGRID) [PMID 28947386]; MCC (BioGRID) [PMID 33961781]; MCM3 (IntAct/BioGRID) [PMID 17620599]; MDM2 (IntAct/BioGRID/HPRD) [PMID 11588219, 12488444, 12538596, 15878855, 17984062, 18544533 and 8 more]; MED4 (IntAct/BioGRID) [PMID 25281560]; MED8 (IntAct/BioGRID/HPRD) [PMID 16169070]; MGRN1 (BioGRID) [PMID 28947386]; MIIP (BioGRID) [PMID 33961781]; MLLT1 (IntAct/BioGRID) [PMID 28514442, 33961781]; MLLT3 (IntAct/BioGRID) [PMID 28514442, 33961781]; MOB1A (IntAct/BioGRID) [PMID 17620599]; MRPL43 (IntAct/BioGRID) [PMID 17353931]; MRPL44 (IntAct/BioGRID) [PMID 17353931]; MYC (BIND/BioGRID) [PMID 12808131, 29467282]; MYH10 (IntAct/BioGRID) [PMID 17620599].
ARRB2 interacts with MYH9 (IntAct/BioGRID) [PMID 17620599]; MYL6 (IntAct/BioGRID) [PMID 17620599]; MYO1C (IntAct/BioGRID) [PMID 17620599]; MYOCD (IntAct/BioGRID) [PMID 17620599]; NAA10 (IntAct/BioGRID) [PMID 17620599]; NAA15 (IntAct/BioGRID) [PMID 28514442, 33961781]; NAP1L1 (IntAct/BioGRID) [PMID 17620599]; NCL (IntAct/BioGRID) [PMID 17620599]; NDUFS7 (IntAct/HPRD) [PMID 16169070]; NEDD4 (IntAct/BioGRID/HPRD) [PMID 18544533, 23208550]; NFKBIA (BIND/BioGRID/HPRD) [PMID 15125834, 15173580]; NFKBIL1 (IntAct/BioGRID) [PMID 28514442, 33961781]; NHERF2 (BioGRID) [PMID 33961781]; NINL (IntAct/BioGRID) [PMID 26638075]; NKTR (IntAct/BioGRID) [PMID 17620599]; NOLC1 (IntAct/BioGRID) [PMID 17353931, 17620599, 26399832, 28514442, 29999490, 33961781]; NONO (IntAct/BioGRID) [PMID 17620599]; NOP10 (IntAct/BioGRID) [PMID 17620599]; NOP56 (IntAct/BioGRID) [PMID 17620599]; NPHS1 (IntAct/DIP) [PMID 16968782]; NPM1 (IntAct/BioGRID) [PMID 17620599]; NSUN2 (IntAct/BioGRID) [PMID 17620599]; NTS (HPRD) [PMID 12473660]; NTSR1 (HPRD) [PMID 11279203]; NUPR1 (BioGRID) [PMID 32780723].
ARRB2 interacts with OPRD1 (BioGRID/HPRD) [PMID 11259507, 28388416]; OXER1 (BioGRID) [PMID 24733850]; OXTR (HPRD) [PMID 11279203]; P4HB (IntAct/BioGRID) [PMID 17620599]; PABPC1 (IntAct/BioGRID) [PMID 17620599]; PABPC3 (IntAct/BioGRID) [PMID 17620599]; PABPC4 (IntAct/BioGRID) [PMID 17620599]; PAK5 (IntAct/BioGRID) [PMID 17620599]; PDE4D (BIND/IntAct/DIP/BioGRID) [PMID 14500724, 17620599, 19955404, 20664520]; PES1 (IntAct/BioGRID) [PMID 17353931]; PFKFB3 (IntAct/BioGRID) [PMID 17620599]; PHF21A (BioGRID) [PMID 34709266]; PHKA2 (IntAct/BioGRID) [PMID 17620599]; PIK3C2A (IntAct/BioGRID) [PMID 17620599]; PIP4K2A (BioGRID) [PMID 33961781]; PKM (IntAct/BioGRID) [PMID 17620599]; PLEKHA4 (BioGRID) [PMID 31091453]; POLR1A (IntAct/BioGRID) [PMID 17620599]; POLR1B (IntAct/BioGRID) [PMID 17620599]; POLR1C (IntAct/BioGRID) [PMID 17620599]; POLR1F (IntAct/BioGRID) [PMID 17620599]; POLR2E (IntAct/BioGRID) [PMID 17620599]; POTEKP (IntAct) [PMID 17620599]; POU2F1 (BioGRID) [PMID 33961781]; PPIA (IntAct/BioGRID) [PMID 17620599].
ARRB2 interacts with PPM1A (IntAct/BioGRID) [PMID 17620599]; PPM1B (IntAct/BioGRID) [PMID 17620599, 25241761]; PPP1R12A (IntAct/BioGRID) [PMID 17620599]; PPP2R1A (IntAct/BioGRID) [PMID 17620599]; PRDM16 (BioGRID) [PMID 30462309]; PRKCB (BioGRID) [PMID 26545496, 29054428]; PRKN (BioGRID) [PMID 21466165, 35256949]; PRM3 (BioGRID) [PMID 33961781]; PRMT1 (IntAct/BioGRID) [PMID 17620599]; PRMT5 (IntAct/BioGRID) [PMID 17620599]; PRP4K (IntAct/BioGRID) [PMID 17620599]; PRPF4 (BioGRID) [PMID 17620599]; PTAFR (BIND/BioGRID/HPRD) [PMID 11729201, 16093556]; PTBP1 (IntAct/BioGRID) [PMID 17620599]; PTCH1 (BioGRID) [PMID 26885983]; PTGDS (BioGRID) [PMID 21112970]; PTGER2 (IntAct/BioGRID) [PMID 11418617, 24069330]; PTGER4 (BioGRID) [PMID 11418617]; PTGES3 (BioGRID) [PMID 21502318]; PTGES3L-AARSD1 (IntAct/BioGRID) [PMID 28514442, 33961781]; PTH (BioGRID) [PMID 17620599]; PTPA (BioGRID) [PMID 21502318]; RAB11FIP5 (IntAct/BioGRID) [PMID 17620599]; RAB5C (IntAct/BioGRID) [PMID 17353931]; RAD18 (IntAct/BioGRID) [PMID 28514442, 33961781].
ARRB2 interacts with RAF1 (BioGRID/HPRD) [PMID 11226259, 17666399]; RALGDS (BioGRID/HPRD) [PMID 12105416]; RAMP1 (HPRD) [PMID 11535606]; RANBP2 (BioGRID) [PMID 33649538]; RANGAP1 (IntAct/BioGRID) [PMID 17620599, 33649538]; RARA (BioGRID) [PMID 17620599]; RASA2 (BioGRID) [PMID 33961781]; RBM10 (IntAct/BioGRID) [PMID 17620599]; RCOR1 (BioGRID) [PMID 34709266]; RFX1 (IntAct/BioGRID) [PMID 28514442, 33961781]; RHO (BioGRID) [PMID 9852134]; RIGI (BioGRID) [PMID 32513696]; RMDN3 (BioGRID) [PMID 32877691]; RPA1 (IntAct/BioGRID) [PMID 17620599]; RPL11 (IntAct/BioGRID) [PMID 17620599]; RPL12 (IntAct/BioGRID) [PMID 17620599]; RPL14 (IntAct/BioGRID) [PMID 17620599]; RPL15 (IntAct/BioGRID) [PMID 17620599]; RPL18 (IntAct/BioGRID) [PMID 17620599]; RPL19 (IntAct/BioGRID) [PMID 17620599]; RPL21 (IntAct/BioGRID) [PMID 17620599]; RPL22 (IntAct/BioGRID) [PMID 17620599]; RPL26 (IntAct/BioGRID) [PMID 17620599]; RPL28 (IntAct/BioGRID) [PMID 17620599]; RPL3 (IntAct/BioGRID) [PMID 17620599].
ARRB2 interacts with RPL30 (IntAct/BioGRID) [PMID 17620599]; RPL31 (IntAct/BioGRID) [PMID 17620599]; RPL35 (IntAct/BioGRID) [PMID 17620599]; RPL35A (IntAct/BioGRID) [PMID 17620599]; RPL36 (IntAct/BioGRID) [PMID 17620599]; RPL4 (IntAct/BioGRID) [PMID 17620599]; RPL6 (IntAct/BioGRID) [PMID 17620599]; RPL7 (IntAct/BioGRID) [PMID 17620599]; RPL7A (IntAct/BioGRID) [PMID 17620599]; RPL7L1 (IntAct/BioGRID) [PMID 17353931]; RPLP0 (IntAct/BioGRID) [PMID 17620599]; RPLP1 (IntAct/BioGRID) [PMID 17620599]; RPLP2 (IntAct/BioGRID) [PMID 17620599]; RPN2 (IntAct/BioGRID) [PMID 17620599]; RPS13 (IntAct/BioGRID) [PMID 17620599]; RPS17 (IntAct/BioGRID) [PMID 17620599]; RPS19 (IntAct/BioGRID) [PMID 17620599]; RPS27A (BioGRID) [PMID 17620599]; RPS3 (IntAct/BioGRID) [PMID 17620599]; RPS3A (IntAct/BioGRID) [PMID 17620599]; RPS4X (IntAct/BioGRID) [PMID 17620599]; RPS6 (IntAct/BioGRID) [PMID 17620599]; RPS7 (IntAct/BioGRID) [PMID 17620599]; RPS8 (IntAct/BioGRID) [PMID 17620599]; RTF1 (IntAct/BioGRID) [PMID 28514442, 33961781].
ARRB2 interacts with RXFP1 (IntAct) [PMID 20664520]; S100A9 (IntAct/BioGRID) [PMID 17620599]; SAG (IntAct/BioGRID) [PMID 17620599]; SCYL2 (IntAct/BioGRID) [PMID 17620599]; SDC3 (IntAct/BioGRID) [PMID 17620599]; SDHA (IntAct/BioGRID) [PMID 17620599]; SENP1 (BioGRID) [PMID 25425640]; SERBP1 (IntAct/BioGRID) [PMID 17620599]; SF3B1 (IntAct/BioGRID) [PMID 17620599]; SF3B2 (IntAct/BioGRID) [PMID 17620599]; SF3B3 (IntAct/BioGRID) [PMID 17620599]; SFPQ (IntAct/BioGRID) [PMID 17620599]; SIRT1 (BioGRID) [PMID 23382074]; SLC31A1 (BioGRID) [PMID 33961781]; SLC9A5 (BIND/BioGRID/HPRD) [PMID 15699339]; SMARCC2 (IntAct/BioGRID/HPRD) [PMID 16169070]; SMO (BIND/IntAct) [PMID 15618519, 16908539, 23877428]; SNRPD1 (IntAct/BioGRID) [PMID 17620599]; SNRPD2 (IntAct/BioGRID) [PMID 17620599]; SNX9 (IntAct) [PMID 37100772]; SPIN1 (IntAct/BioGRID) [PMID 17620599]; SPIN3 (IntAct/BioGRID) [PMID 17620599]; SPINDOC (IntAct) [PMID 17620599]; SPTAN1 (IntAct/BioGRID) [PMID 17620599]; SPTBN1 (IntAct/BioGRID) [PMID 17620599].
ARRB2 interacts with SRC (IntAct/DIP/BioGRID) [PMID 11877451, 19122674, 19202075, 23242524]; SRPK2 (IntAct/BioGRID) [PMID 17620599]; SRRM2 (IntAct/BioGRID) [PMID 17620599]; SSTR2 (IntAct) [PMID 18653781]; STAT1 (IntAct/BioGRID) [PMID 17620599]; STC2 (IntAct/BioGRID/HPRD) [PMID 16169070]; STK38 (IntAct/BioGRID) [PMID 17620599]; STUB1 (BioGRID) [PMID 19306926]; SUMO1 (BioGRID) [PMID 33649538]; SUMO2 (BioGRID) [PMID 33649538]; SYNE1 (BioGRID) [PMID 26496610]; SYNE2 (IntAct/BioGRID) [PMID 26496610]; SYT2 (BioGRID) [PMID 33961781]; TAB1 (IntAct/BioGRID) [PMID 17620599, 25241761]; TAB2 (BioGRID) [PMID 25241761]; TBXA2R (BioGRID) [PMID 16956790]; TCOF1 (IntAct/BioGRID) [PMID 17353931, 17620599, 26399832, 29999490]; TFAP4 (IntAct/BioGRID) [PMID 28514442, 33961781]; TGFBR3 (HPRD) [PMID 12958365]; THRAP3 (IntAct/BioGRID) [PMID 17620599]; TMEM169 (BioGRID) [PMID 33961781]; TMEM38A (BioGRID) [PMID 26186194]; TMEM74 (BioGRID) [PMID 33961781]; TMOD3 (IntAct/BioGRID) [PMID 17620599]; TMPO (IntAct/BioGRID) [PMID 17620599].
ARRB2 interacts with TNFRSF1B (BioGRID) [PMID 33961781]; TNFSF8 (IntAct/BioGRID) [PMID 28514442, 33961781]; TNIP1 (BioGRID) [PMID 34031190]; TPCN2 (IntAct/BioGRID) [PMID 28514442, 33961781]; TPTE2 (BioGRID) [PMID 33961781]; TRAF6 (IntAct/DIP/BioGRID) [PMID 16378096, 19955404, 25425640]; TRH (HPRD) [PMID 12473660]; TRIM28 (IntAct/BioGRID) [PMID 17620599]; TRIM67 (BioGRID) [PMID 36215168]; TRPV4 (IntAct/BioGRID) [PMID 17620599]; TUBA1A (IntAct/BioGRID) [PMID 17620599]; TUBA1C (IntAct/BioGRID) [PMID 17620599]; TUBA3C (IntAct/BioGRID) [PMID 17620599]; TUBA3D (IntAct) [PMID 17620599]; TUBA4A (IntAct/BioGRID) [PMID 17620599]; TUBA8 (IntAct/BioGRID) [PMID 17620599]; TUBB2A (IntAct/BioGRID) [PMID 17620599]; TUBB3 (IntAct/BioGRID) [PMID 17620599]; TUBB4A (IntAct/BioGRID) [PMID 17620599]; TUBB4B (IntAct/BioGRID) [PMID 17620599]; TULP3 (BioGRID) [PMID 33187986]; UBA52 (IntAct/BioGRID) [PMID 17620599]; UBB (IntAct/BioGRID) [PMID 17620599]; UBC (BioGRID) [PMID 17620599, 21378163]; UBE2I (BioGRID) [PMID 33649538].
ARRB2 interacts with UBR5 (IntAct/BioGRID) [PMID 17620599]; USP20 (BioGRID) [PMID 30354204]; USP33 (BioGRID) [PMID 19363159, 19424180, 24377933, 27835898]; UTP25 (IntAct/BioGRID) [PMID 28514442, 33961781]; VCP (IntAct/BioGRID) [PMID 17620599]; VIM (IntAct/BioGRID) [PMID 17620599]; VPS35 (IntAct/BioGRID) [PMID 17620599]; WDR26 (IntAct/BioGRID) [PMID 17620599]; WDR70 (IntAct/BioGRID) [PMID 28514442, 33961781]; WDR77 (IntAct/BioGRID) [PMID 17620599]; WEE1 (IntAct/BioGRID) [PMID 17620599]; XPO1 (BioGRID) [PMID 26673895]; XRCC5 (IntAct/BioGRID) [PMID 17620599]; XRCC6 (IntAct/BioGRID) [PMID 17620599]; YBX1 (IntAct/BioGRID) [PMID 17620599]; YBX3 (IntAct/BioGRID) [PMID 17620599]; YWHAB (IntAct/BioGRID) [PMID 17620599]; YWHAE (IntAct/BioGRID) [PMID 17620599]; YWHAG (IntAct/BioGRID) [PMID 17620599]; YWHAH (IntAct/BioGRID) [PMID 17620599]; YWHAQ (IntAct/BioGRID) [PMID 17620599]; ZNF653 (BioGRID) [PMID 33961781]; ZRANB2 (IntAct/BioGRID) [PMID 17620599].
ARRB2 is in a complex with MAP2K4 (CORUM) [PMID 11090355]; MAP3K5 (CORUM) [PMID 11090355]; MAPK10 (CORUM) [PMID 11090355]; S1PR1 (CORUM) [PMID 26268607].